STARD7-AS1 (Homo sapiens): relations recorded in curated interaction databases

STARD7-AS1 interacts with DDX39A (BioGRID) [PMID 32393512].